microRNA set: GO0061154 endothelial tube morphogenesis
Species: Homo sapiens
Database: miEAA, miRWalk GO mature

microRNAs (13):
hsa-miR-331-3p, hsa-miR-1226-3p, hsa-miR-744-5p, hsa-miR-34a-5p, hsa-miR-221-3p, hsa-miR-155-5p, hsa-miR-30a-5p, hsa-miR-197-3p, hsa-miR-124-3p, hsa-miR-200a-3p, hsa-miR-532-3p, hsa-miR-214-3p, hsa-miR-17-5p
